KBTBD3 (Homo sapiens): relations recorded in curated interaction databases

KBTBD3 interacts with ANLN (BioGRID) [PMID 31586073]; HNRNPL (BioGRID) [PMID 28611215]; MME (IntAct/BioGRID) [PMID 17342744]; MYC (BioGRID) [PMID 35013218]; MYCN (BioGRID) [PMID 35013218]; NGB (BioGRID) [PMID 31405213].